GDP-dissociation inhibitor activity
Danio rerio, Gene Ontology annotations

Prevents the dissociation of GDP from a GTPase, thereby preventing GTP from binding.

Identifier: GO:0005092
Synonyms: GDI
Parent terms: is a GTPase regulator activity
Child terms with annotated genes: Rab GDP-dissociation inhibitor activity (2)
Aspect: molecular function
Evidence codes: IBA biological aspect of ancestor; IEA electronic annotation; ISS sequence or structural similarity

Genes annotated directly (5):
- ngb (neuroglobin): enables, ISS
- zgc:112334 (zgc:112334): enables, IEA
- sh3bp4a (SH3-domain binding protein 4a): enables, ISS; IBA
- si:ch1073-13h15.3 (si:ch1073-13h15.3): enables, IEA
- gdi1 (GDP dissociation inhibitor 1): enables, IEA
